# positive regulation of protein localization (GO:1903829)

Organism: Rattus norvegicus
Source: miEAA, GO Annotations indirect mature

microRNAs (1):
- rno-miR-130b-3p
